# mitochondrial complex IV deficiency nuclear type 7

Organism: Drosophila melanogaster
Source: Alliance of Genome Resources disease annotations
Evidence codes: IEA electronic annotation

A COX deficiency, benign infantile mitochondrial myopathy that has material basis in homozygous mutation in the COX6B1 gene on chromosome 19q13.12.

Associated genes (1):
- COX6B (Cytochrome c oxidase subunit 6B): implicated via orthology, IEA based on COX6B1 (Hsa)

Identifier: DOID:0070494
Synonyms: MC4DN7
Parent terms: is a autosomal recessive disease; is a COX deficiency, benign infantile mitochondrial myopathy
